copper ion binding
Nakaseomyces glabratus CBS 138, Gene Ontology annotations

Binding to a copper (Cu) ion.

Identifier: GO:0005507
Synonyms: copper binding
Parent terms: is a transition metal ion binding
Aspect: molecular function
Evidence codes: IDA direct assay; IEA electronic annotation

Genes annotated directly (4):
- AMT1: enables, IDA PMID:8068632; IDA PMID:8931556
- MT-I (MT-I): enables, IDA PMID:2584191
- MT-II (MT-II): enables, IDA PMID:2584191
- MT-IIB (MT-IIB): enables, IDA PMID:2584191

Genes annotated directly: enables, IEA (9):
CAGL0K12738g, COX2, FET3, CAGL0M07590g, SOD1, HAA1, LYS7, CAGL0D05632g, CAGL0J08481g
